Tissue
Caenorhabditis elegans, WormBase anatomy annotations

Association of cells with a common embryological origin or pathway and similar structure and function. Usually, cells of a tissue are contiguous at cell membranes and may be of one or more types. Tissues aggregate to form organs.

Identifier: WBbt:0005729
Parent terms: is a Functional system
Child terms with annotated genes: anterior gonad arm (756); posterior gonad arm (571); hypodermis (5824); germ line (8408); rectal muscle (323); spermathecal-uterine junction (403); uterus (1907); seminal vesicle (7); body wall muscle quadrant (464)
Further genes annotated only to more specific terms: 12452

Genes expressed here (1):
- maco-1 (Macoilin): uncertain, WBPaper00038428
